NIM1K (Homo sapiens): relations recorded in MSigDB transcription factor motif sets

NIM1K has its expression controlled by CEBPA; FOXA1; FOXF2; FOXI1; FOXO1; FOXO4; MECOM; RFX1; VSX1.